Relations of Homo sapiens ADAMTSL4 in MSigDB transcription factor motif sets, through Pathway Commons

ADAMTSL4 has its expression controlled by MAZ; SP3.